resistance to chemicals: normal (Congo red)
Candida albicans SC5314, Candida Genome Database phenotype annotations

Parent terms: is a resistance to chemicals: normal

Genes whose perturbation gives this phenotype (1):
- PMT6 (dolichyl-phosphate-mannose-protein mannosyltransferase): null, homozygous diploid, classical genetics PMID:10809683
